# Proximal 4th toe symphalangism

Organism: Homo sapiens
Source: Human Phenotype Ontology gene annotations

Bony fusion at the proximal interphalangeal joint of the fourth (little) toe (end-to-end fusion of the proximal and medial phalanx of the fourth toe).

Genes with this phenotype in their diseases (1):
- NOG (noggin): multiple synostoses syndrome 1 (OMIM:186500, 1/5)

Identifier: HP:0100481
Synonyms: Fused innermost and middle bones of 4th toe; Proximal symphalangism of 4th toe; Symphalangism of the middle and proximal phalanges of the 4th toe
Parent terms: is a Proximal toe symphalangism; is a Fourth toe symphalangism
